microRNA set: GO0008144 drug binding
Species: Homo sapiens
Database: miEAA, miRWalk GO mature

microRNAs (67):
hsa-let-7a-5p, hsa-let-7b-5p, hsa-let-7d, hsa-miR-1-3p, hsa-miR-103a-3p, hsa-miR-107, hsa-miR-10a-5p, hsa-miR-10b-5p, hsa-miR-1226-3p, hsa-miR-124-3p, hsa-miR-125b-5p, hsa-miR-128-3p, hsa-miR-1296-5p, hsa-miR-1301-3p, hsa-miR-130a-3p, hsa-miR-130b-3p, hsa-miR-133a-3p, hsa-miR-133b, hsa-miR-138-5p, hsa-miR-141-3p, hsa-miR-143-3p, hsa-miR-145-5p, hsa-miR-148a-3p, hsa-miR-148b-3p, hsa-miR-155-5p,
hsa-miR-16-5p, hsa-miR-17-3p, hsa-miR-182-5p, hsa-miR-183-5p, hsa-miR-186-5p, hsa-miR-18a-5p, hsa-miR-192-5p, hsa-miR-193b-3p, hsa-miR-196a-5p, hsa-miR-19b-3p, hsa-miR-205-5p, hsa-miR-20b-5p, hsa-miR-21-5p, hsa-miR-215-5p, hsa-miR-22-3p, hsa-miR-221-3p, hsa-miR-24-3p, hsa-miR-26b-5p, hsa-miR-27b-3p, hsa-miR-296-3p, hsa-miR-30a-5p, hsa-miR-30e-5p, hsa-miR-3176, hsa-miR-324-5p, hsa-miR-326,
hsa-miR-331-3p, hsa-miR-335-5p, hsa-miR-338-3p, hsa-miR-340-5p, hsa-miR-346, hsa-miR-423-5p, hsa-miR-504-5p, hsa-miR-519d-3p, hsa-miR-615-3p, hsa-miR-7-5p, hsa-miR-708-5p, hsa-miR-769-3p, hsa-miR-877-5p, hsa-miR-92a-3p, hsa-miR-93-5p, hsa-miR-96-5p, hsa-miR-98-5p
